Organism: Homo sapiens
Source: miEAA, miRWalk Diseases mature

microRNAs (1):
hsa-miR-193b-3p

microRNA set: Skin Neoplasms
